# Peutz-Jeghers syndrome

Organism: Danio rerio
Source: Alliance of Genome Resources disease annotations
Evidence codes: IEA electronic annotation

An intestinal disease characterized by melanocytic macules of the lips, buccal mucosa, and digits; multiple gastrointestinal hamartomatous polyps; and an increased risk of various neoplasms that has material basis in heterozygous mutation in the serine/threonine kinase STK11 gene on chromosome 19p13.

Associated genes (1):
- stk11 (serine/threonine kinase 11): implicated via orthology, IEA based on STK11 (Hsa), Stk11 (Mmu), par-4 (Cel)

Identifier: DOID:3852
Synonyms: periorificial lentiginosis syndrome; Peutz Jegher's syndrome; Peutz Jeghers polyp; Peutz Jeghers Polyposis; Peutz-Jegher syndrome; PJS
Parent terms: is a intestinal disease; is a Cronkhite-Canada syndrome; is a Lentigo; is a Hereditary Neoplastic Syndromes
